# negative regulation of myotube differentiation

Organism: Homo sapiens
Source: Harmonizome dataset GO Biological Process Annotations 2025
Set type: biological process
Association: gene-biological process associations from curated gene annotations
Measurement: association by literature curation

Any process that decreases the frequency, rate or extent of myotube differentiation. Myotube differentiation is the process in which a relatively unspecialized cell acquires specialized features of a myotube cell. Myotubes are multinucleated cells that are formed when proliferating myoblasts exit the cell cycle, differentiate and fuse. (Gene Ontology, GO_0010832)

Genes (12):
- BDNF (brain derived neurotrophic factor)
- HDAC3 (histone deacetylase 3)
- BHLHE41 (basic helix-loop-helix family member e41)
- CEACAM5 (CEA cell adhesion molecule 5)
- TMEM119 (transmembrane protein 119)
- XBP1 (X-box binding protein 1)
- HDAC1 (histone deacetylase 1)
- HDAC5 (histone deacetylase 5)
- CCN3 (cellular communication network factor 3)
- NKX2-5 (NK2 homeobox 5)
- BHLHA15 (basic helix-loop-helix family member a15)
- HDAC4 (histone deacetylase 4)

Link: http://amigo.geneontology.org/amigo/term/GO:0010832
